plasmacytoid dendritic cell differentiation (GO:0002273)
Homo sapiens, miEAA, GO Annotations indirect mature

microRNAs (2):
- hsa-miR-4686
- hsa-miR-646
